# MP_ABNORMAL_PROSTATE_GLAND_DEVELOPMENT

Organism: Mus musculus
Source: MSigDB 2026.2.Mm, Mammalian Phenotype Ontology

anomaly in the formation or pattering of the of the prostate gland

Members (9):
Cdkn1c Fgfr2 Fkbp4 Hoxa10 Nkx3-1 Nog Rln1 Sfrp1 Trp63

Exact source: MP:0009735
